Organism: Homo sapiens
Source: DoRothEA, low-confidence levels D and E
Confidence scale: A (highest, curated) to E (lowest, predicted from motifs or co-expression)

Confidence E, positive mode of regulation (158):
ADNP, AKAP11, ALDH9A1, ARHGEF9, ARID4A, ARPIN, ASAP2, ATF7IP, ATXN7L3B, BBX, BCL9, BICRAL, BIRC6, BLTP1, BPTF, BRD10, BRD3, C17orf75, CCDC121, CDKN2A, CDKN2AIP, CEP68, CLASP2, CPNE3, CREBL2,
CRNKL1, CYP2U1, DENND4C, DET1, DHFR2, DIS3L, DNASE2, DOCK7, EP300, EPG5, ERI2, EVC, FAM217B, FAM50B, FBXL4, FBXO3, FNDC3A, FOXJ2, FTO, FYCO1, FZD1, GTF2I, HDHD2, HEATR6, HERC1,
HERC3, HERPUD2, HLTF, HMG20A, IFIT2, IFT70B, KAT6B, KAT7, KBTBD7, KDM3B, KDM4A, KLHL27, KLHL9, KMT2A, KMT2E, LAMP2, LANCL1, LMBRD1, LNP1, LRIG3, MAGEE1, MAP10, MARCHF8, MARF1, MBD5,
MBIP, MBLAC2, MED7, MOCS3, MSL2, MTNAP1, NBEA, NBR1, NCOA2, NEO1, NF1, NFATC3, NMT2, NPAT, NR3C2, OTUD1, PCDHGA4, PCDHGA9, PCYOX1, PDIK1L, PEX12, PMS2, PPM1K, PRR12, PRUNE1,
PURA, RAB30, RASSF9, RBL2, RBM43, RFC1, RPRD2, RUFY2, SALL2, SCAF8, SENP7, SERINC1, SHPRH, SIN3A, SMAD1, SMARCA2, SMC2, SMC3, SP4, SSU72, TAF1, TBC1D5, TIRAP, TLR3, TMEM106B,
TMLHE, TMX4, TNRC6C, TOGARAM1, TRIM32, TRMT1L, TSHZ1, TTC21B, UBQLN2, USP51, WDR48, XPO4, YIPF4, ZBTB14, ZCCHC3, ZNF134, ZNF24, ZNF391, ZNF407, ZNF501, ZNF548, ZNF619, ZNF624, ZNF627, ZNF669,
ZNF699, ZNF737, ZNF772, ZNF776, ZNF836, ZNF844, ZNHIT3, ZXDB

Transcription factor: ZXDA (zinc finger X-linked duplicated A)
